Transcription factor: NR1H3 (nuclear receptor subfamily 1 group H member 3)
Species: Homo sapiens
Database: TransmiR v3, ChIP-seq

Level 1: binding at a predicted promoter (106):
- hsa-mir-759
- hsa-mir-657
- hsa-mir-4662a
- hsa-mir-567
- hsa-mir-4776-2
- hsa-mir-4761
- hsa-mir-8082
- hsa-mir-30a
- hsa-mir-661
- hsa-mir-548aa-2
- hsa-mir-4729
- hsa-mir-4734
- hsa-mir-3941
- hsa-mir-3128
- hsa-mir-33b
- hsa-mir-6800
- hsa-mir-3145
- hsa-mir-3649
- hsa-mir-11401
- hsa-mir-5194
- hsa-mir-335
- hsa-mir-621
- hsa-mir-6510
- hsa-mir-1250
- hsa-mir-3196
- hsa-mir-23a
- hsa-mir-584
- hsa-mir-4726
- hsa-mir-1469
- hsa-mir-6797
- hsa-mir-4474
- hsa-mir-1243
- hsa-mir-615
- hsa-mir-563
- hsa-mir-10525
- hsa-mir-3193
- hsa-mir-4668
- hsa-mir-3198-2
- hsa-mir-4703
- hsa-mir-612
- hsa-mir-4663
- hsa-mir-5087
- hsa-mir-4473
- hsa-mir-4737
- hsa-mir-3197
- hsa-mir-7844
- hsa-mir-338
- hsa-mir-4298
- hsa-mir-3529
- hsa-mir-606
- hsa-mir-1293
- hsa-mir-603
- hsa-mir-8059
- hsa-mir-4420
- hsa-mir-550b-1
- hsa-mir-8085
- hsa-mir-24-1
- hsa-mir-3174
- hsa-mir-4708
- hsa-mir-6730
- hsa-mir-4802
- hsa-mir-4645
- hsa-mir-6738
- hsa-mir-568
- hsa-mir-7-3
- hsa-mir-4530
- hsa-mir-548v
- hsa-mir-651
- hsa-mir-5705
- hsa-mir-9898
- hsa-mir-8073
- hsa-mir-623
- hsa-mir-629
- hsa-mir-3605
- hsa-mir-6777
- hsa-mir-6826
- hsa-mir-378h
- hsa-mir-6762
- hsa-mir-548z
- hsa-mir-3660
- hsa-mir-27b
- hsa-mir-4259
- hsa-mir-24-2
- hsa-mir-23b
- hsa-mir-4640
- hsa-mir-4796
- hsa-mir-551a
- hsa-mir-3614
- hsa-mir-3134
- hsa-mir-4492
- hsa-mir-9902-2
- hsa-mir-6081
- hsa-mir-27a
- hsa-mir-4470
- hsa-mir-196a-2
- hsa-mir-9902-1
- hsa-mir-4672
- hsa-mir-7847
- hsa-mir-608
- hsa-mir-12122
- hsa-mir-548s
- hsa-mir-6860
- hsa-mir-6077
- hsa-mir-12136
- hsa-mir-3675
- hsa-mir-3122

Level 2: binding at a promoter supported by high-throughput data (40):
hsa-mir-2278, hsa-mir-21, hsa-mir-151a, hsa-mir-6804, hsa-mir-3115, hsa-mir-4457, hsa-mir-4435-1, hsa-mir-4512, hsa-mir-3662, hsa-mir-1236, hsa-mir-6803, hsa-mir-4756, hsa-mir-6847, hsa-mir-30d, hsa-mir-4485, hsa-mir-3157, hsa-mir-4506, hsa-mir-5692b, hsa-mir-559, hsa-mir-5091, hsa-mir-614, hsa-mir-5702, hsa-mir-6854, hsa-mir-6827, hsa-mir-4789,
hsa-mir-5047, hsa-mir-6816, hsa-mir-1287, hsa-mir-6802, hsa-mir-5009, hsa-mir-6766, hsa-mir-6809, hsa-mir-4727, hsa-mir-5697, hsa-mir-6844, hsa-mir-3064, hsa-mir-6125, hsa-mir-5094, hsa-mir-548d-1, hsa-mir-30b
